Organism: Homo sapiens
Source: miEAA, NPInter mature

microRNAs (10):
- hsa-miR-1253
- hsa-miR-193a-3p
- hsa-miR-193b-3p
- hsa-miR-194-3p
- hsa-miR-200c-3p
- hsa-miR-3065-3p
- hsa-miR-4301
- hsa-miR-516a-3p
- hsa-miR-516b-3p
- hsa-miR-532-3p

microRNA set: ECM1
